Organism: Homo sapiens
Source: Harmonizome dataset Pathway Commons Protein-Protein Interactions
Set type: interacting protein
Association: protein-protein associations from low-throughput or high-throughput protein-protein interaction data
Measurement: association by data aggregation

Genes (21):
CREB3L2, GNAI3, GNAI1, MAX, GNA15, EGFR, E2F1, GNA14, GNAQ, SRC, MYC, ST14, GNAT1, TAF1, GNA11, LYN, CSK, GNAO1, GNAI2, GDE1, GNA13

Gene set: RGS16
regulator of G-protein signaling 16. The protein encoded by this gene belongs to the 'regulator of G protein signaling' family. It inhibits signal transduction by increasing the GTPase activity of G protein alpha subunits. It also may play a role in regulating the kinetics of signaling in the phototransduction cascade. [provided by RefSeq, Jul 2008] (NCBI Entrez Gene Database, 6004)
Link: http://www.ncbi.nlm.nih.gov/gene/6004
